Organism: Rattus norvegicus
Source: Gene Ontology annotations
Aspect: molecular function
Evidence codes: IEA electronic annotation; ISO sequence orthology

Genes annotated directly (2):
- Sesn2 (sestrin 2): enables, ISO
- Srxn1: enables, IEA; ISO

Shown not to apply (1):
- Sesn2 : enables, ISO

GO term: sulfiredoxin activity
Catalysis of the reaction: peroxiredoxin-(S-hydroxy-S-oxocysteine) + ATP + 2 R-SH = peroxiredoxin-(S-hydroxycysteine) + ADP + phosphate + R-S-S-R.
Identifier: GO:0032542
Synonyms: peroxiredoxin-(S-hydroxy-S-oxocysteine) reductase activity; sulphiredoxin activity
Parent terms: is a antioxidant activity; is a oxidoreductase activity, acting on a sulfur group of donors
